Relations of Homo sapiens DNASE2 in curated interaction databases, through Pathway Commons

DNASE2 interacts with APEX1 (BioGRID) [PMID 28986522]; CANX (IntAct/BioGRID) [PMID 28514442, 33961781]; DNAJB11 (BioGRID) [PMID 22939629]; FBXO6 (BioGRID) [PMID 22268729]; HNRNPH1 (BioGRID) [PMID 26760575]; OPA1 (BioGRID) [PMID 22939629]; RRM1 (BioGRID) [PMID 22939629]; RUVBL1 (IntAct/BioGRID) [PMID 17353931]; RUVBL2 (IntAct/BioGRID) [PMID 17353931]; TGOLN2 (BioGRID) [PMID 35696571]; TMEM192 (BioGRID) [PMID 33545068]; TMPRSS2 (BioGRID) [PMID 34709727]; TMPRSS4 (BioGRID) [PMID 34709727]; TRIM25 (BioGRID) [PMID 29117863]; TRIM67 (BioGRID) [PMID 36215168]; VCP (BioGRID) [PMID 29599191]; XRN1 (BioGRID) [PMID 15231747].